Organism: Homo sapiens
Source: Enrichr library Virus-Host PPI P-HIPSTer 2020
Set type: human proteins that interact, or are predicted to interact, with a virus or viral protein
Resource: http://phipster.org/

Genes (9):
GGA3, STAM, TOM1L2, HGS, GGA1, TOM1L1, GGA2, STAM2, TOM1

Gene set: Measles virus strain MVi/California.USA/8.04 nucleocapsid protein (gene: N)
